Relations of Homo sapiens IYD in curated interaction databases, through Pathway Commons

IYD interacts with BRD8 (BioGRID) [PMID 31753913]; DDRGK1 (IntAct/BioGRID) [PMID 26186194, 28514442]; H2BC12L (IntAct/BioGRID) [PMID 30021884]; H2BC21 (IntAct/BioGRID) [PMID 30021884]; MDM2 (BioGRID) [PMID 24798327]; SMARCA2 (BioGRID) [PMID 31753913]; TRIM69 (IntAct/BioGRID) [PMID 25416956, 25910212].